# age related macular degeneration 12

Organism: Mus musculus
Source: Rat Genome Database disease ontology annotations
Evidence codes: IAGP association of genotype and phenotype; ISO sequence orthology

An age related macular degeneration conferred by mutation in the CX3CR1 gene on chromosome 3p22.

Genes annotated directly (1):
- Cx3cr1 (C-X3-C motif chemokine receptor 1): IAGP from MouseDO; ISO from OMIM; ISO from ClinVar PMID:25741868

Identifier: DOID:0110024
Synonyms: ARMD12
Parent terms: is a age related macular degeneration
